protein decanoylation
Mus musculus, Gene Ontology annotations

The modification of a protein amino acid by formation of an ester or amide with decanoic acid.

Identifier: GO:0051366
Synonyms: protein amino acid decanoylation
Parent terms: is a protein lipidation; is a protein acylation
Aspect: biological process
Evidence codes: IDA direct assay

Genes annotated directly (1):
- Mboat4 (membrane bound O-acyltransferase domain containing 4): involved in, IDA PMID:22975052
